Disease: hereditary coproporphyria
Species: Saccharomyces cerevisiae S288C
Database: Alliance of Genome Resources disease annotations
Description: An autosomal dominant porphyria that is due to a deficiency of COPROPORPHYRINOGEN OXIDASE in the LIVER, the sixth enzyme in the 8-enzyme biosynthetic pathway of HEME. Clinical features include both neurological symptoms and cutaneous lesions. Patients excrete increased levels of porphyrin precursors, 5-AMINOLEVULINATE and COPROPORPHYRINS.
Identifier: DOID:13269
Synonyms: coproporphyria; coproporphyrinogen oxidase deficiency; CPO deficiency; CPOX deficiency; CPOX-related condition; CPOX-related disorders
Parent terms: is a digenic disease; is a acute porphyria; is a Hepatic Porphyrias
Evidence codes: IEA electronic annotation

Associated genes (1):
- HEM13 (coproporphyrinogen oxidase): marker via orthology, IEA based on CPOX (Hsa) | implicated via orthology, IEA based on CPOX (Hsa), Cpox (Mmu)
